Organism: Homo sapiens
Source: Enrichr library Azimuth 2023
Set type: marker genes of a cell type
Resource: https://azimuth.hubmapconsortium.org/

Genes (9):
CD27-AS1 FAT3 IQGAP2 KLHL1 NR2E1 SMOC1 TOX VIP ZDHHC2

Set: Motor Cortex-cluster-VIP+ CD27-AS1+ Layer 1-5 GABAergic Neuron
